Organism: Aspergillus nidulans FGSC A4
Source: Gene Ontology annotations
Aspect: cellular component
Evidence codes: IEA electronic annotation

Genes annotated directly (1):
- ANIA_05686 (tropomyosin tpmA): is active in, IEA

GO term: formin-nucleated actin cable
An actin filament bundle that consists of short filaments organized into bundles of uniform polarity, and is nucleated by formins. In fungal cells, myosin motors transport cargo along actin cables toward sites of polarized cell growth; actin cables may play a similar role in pollen tube growth.
Identifier: GO:0070648
Parent terms: is a parallel actin filament bundle
